# SNAPC4

Organism: Homo sapiens
Source: miEAA, TransmiR Transcription factors precursor

microRNAs (4):
- hsa-mir-10396a
- hsa-mir-4485
- hsa-mir-3648-2
- hsa-mir-6077
